Organism: Homo sapiens
Source: CellMarker 2.0
Tissue: Blood
Condition: normal

Marker genes (9):
- CD4 (CD4 molecule): experiment (PMID 30953609, 34484194, 34925369, 35185925)
- RORC (RAR related orphan receptor C): experiment (PMID 35213211)
- CD3: experiment (PMID 35185925)
- IL22 (interleukin 22): experiment (PMID 35213211)
- CCR4 (C-C motif chemokine receptor 4): experiment (PMID 30953609)
- IL17A (interleukin 17A): reported as IL-17, IL17; experiment (PMID 34484194, 35185925, 35213211); review (PMID 31430664)
- CCR6 (C-C motif chemokine receptor 6): experiment (PMID 30721149, 30953609, 31697649, 34925369)
- KLRB1 (killer cell lectin like receptor B1): reported as CD161; experiment (PMID 31594817)
- IL6 (interleukin 6): reported as IL-6; review (PMID 31430664)

Cell type: T helper 17(Th17) cell, Blood
Cell Ontology: CL:0000899
Papers: Protection against Staphylococcus aureus bacteremia-induced mortality depends on ILC2s and eosinophils. JCI insight 2019 (PMID 30721149) | Partial remission and early stages of pediatric type 1 diabetes display immunoregulatory changes. A pilot study. Translational research : the journal of laboratory and clinical medicine 2019 (PMID 30953609) | Multimodal single-cell approaches shed light on T cell heterogeneity. Current opinion in immunology 2019 (PMID 31430664) | CD161 + CD4 + T Cells Harbor Clonally Expanded Replication-Competent HIV-1 in Antiretroviral Therapy-Suppressed Individuals. mBio 2019 (PMID 31594817) | Follicular T helper(Th) cell shape the HCV-specific CD4+ T cell repertoire after virus elimination. The Journal of clinical investigation 2019 (PMID 31697649) | A Novel Single Cell RNA-seq Analysis of Non-Myeloid Circulating Cells in Late Sepsis. Frontiers in immunology 2021 (PMID 34484194) | Regulatory T Cells as Predictors of Clinical Course in Hospitalised COVID-19 Patients. Frontiers in immunology 2021 (PMID 34925369) | High Interferon Signature Leads to Increased STAT1/3/5 Phosphorylation in PBMCs From SLE Patients by Single Cell Mass Cytometry. Frontiers in immunology 2022 (PMID 35185925)
